TTA-P2
Homo sapiens, Probes & Drugs

Targets (5):
- KCNH2 (potassium voltage-gated channel subfamily H member 2): biochemical pActivity 5.48
- CACNA1I (calcium voltage-gated channel subunit alpha1 I): blocker; biochemical pActivity 7.09
- SCN5A (sodium voltage-gated channel alpha subunit 5): biochemical pActivity 4.08
- CACNA1H (calcium voltage-gated channel subunit alpha1 H): blocker; biochemical pActivity 7.0
- CACNA1G (calcium voltage-gated channel subunit alpha1 G): blocker; biochemical pActivity 7.0
